Curated gene-disease associations, Comparative Toxicogenomics Database
Organism: Homo sapiens

HYPERALPHALIPOPROTEINEMIA 1: CETP (OMIM 143470)
HYPERBILIRUBINEMIA, ROTOR TYPE: SLCO1B1 (OMIM 237450); SLCO1B3 (OMIM 237450)
HYPERBILIVERDINEMIA: BLVRA (OMIM 614156)
HYPERCHLORHIDROSIS, ISOLATED: CA12 (OMIM 143860)
HYPERGLYCINEMIA, LACTIC ACIDOSIS, AND SEIZURES: LIAS (OMIM 614462)
HYPERGLYCINURIA: SLC36A2 (OMIM 138500)
HYPERLIPOPROTEINEMIA, TYPE ID: GPIHBP1 (OMIM 615947)
HYPERMANGANESEMIA WITH DYSTONIA 1: SLC30A10 (OMIM 613280)
HYPERMANGANESEMIA WITH DYSTONIA 2: SLC39A14 (OMIM 617013)
HYPERMETHIONINEMIA DUE TO ADENOSINE KINASE DEFICIENCY: ADK (PMID 21963049)
HYPEROXALURIA, PRIMARY, TYPE III: HOGA1 (OMIM 613616)
HYPERPARATHYROIDISM 4: GCM2 (OMIM 617343)
HYPERPHENYLALANINEMIA, BH4-DEFICIENT, C: QDPR (OMIM 261630)
HYPERPHENYLALANINEMIA, BH4-DEFICIENT, D: PCBD1 (OMIM 264070)
HYPERPHENYLALANINEMIA, MILD, NON-BH4-DEFICIENT: DNAJC12 (OMIM 617384)
HYPERPHOSPHATASIA WITH IMPAIRED INTELLECTUAL DEVELOPMENT SYNDROME 3: PGAP2 (OMIM 614207)
HYPERPIGMENTATION WITH OR WITHOUT HYPOPIGMENTATION, FAMILIAL PROGRESSIVE: KITLG (OMIM 145250)
HYPERPROLINEMIA, TYPE I: PRODH (OMIM 239500)
HYPERTRIGLYCERIDEMIA, TRANSIENT INFANTILE: GPD1 (OMIM 614480)
HYPERURICEMIA, PULMONARY HYPERTENSION, RENAL FAILURE, AND ALKALOSIS SYNDROME: SARS2 (OMIM 613845)
HYPOGONADOTROPIC HYPOGONADISM 10 WITH OR WITHOUT ANOSMIA: TAC3 (OMIM 614839)
HYPOGONADOTROPIC HYPOGONADISM 11 WITH OR WITHOUT ANOSMIA: TACR3 (OMIM 614840)
HYPOGONADOTROPIC HYPOGONADISM 13 WITH OR WITHOUT ANOSMIA: KISS1 (OMIM 614842)
HYPOGONADOTROPIC HYPOGONADISM 14 WITH OR WITHOUT ANOSMIA: WDR11 (OMIM 614858)
HYPOGONADOTROPIC HYPOGONADISM 15 WITH OR WITHOUT ANOSMIA: HS6ST1 (OMIM 614880)
HYPOGONADOTROPIC HYPOGONADISM 16 WITH OR WITHOUT ANOSMIA: SEMA3A (OMIM 614897)
HYPOGONADOTROPIC HYPOGONADISM 17 WITH OR WITHOUT ANOSMIA: SPRY4 (OMIM 615266)
HYPOGONADOTROPIC HYPOGONADISM 18 WITH OR WITHOUT ANOSMIA: IL17RD (OMIM 615267)
HYPOGONADOTROPIC HYPOGONADISM 19 WITH OR WITHOUT ANOSMIA: DUSP6 (OMIM 615269)
HYPOGONADOTROPIC HYPOGONADISM 20 WITH OR WITHOUT ANOSMIA: FGF17 (OMIM 615270)
HYPOGONADOTROPIC HYPOGONADISM 21 WITH OR WITHOUT ANOSMIA: FLRT3 (OMIM 615271)
HYPOGONADOTROPIC HYPOGONADISM 22 WITH OR WITHOUT ANOSMIA: FEZF1 (OMIM 616030)
HYPOGONADOTROPIC HYPOGONADISM 8 WITH OR WITHOUT ANOSMIA: KISS1R (OMIM 614837)
HYPOGONADOTROPIC HYPOGONADISM 9 WITH OR WITHOUT ANOSMIA: NSMF (OMIM 614838)
HYPOINSULINEMIC HYPOGLYCEMIA WITH HEMIHYPERTROPHY: AKT2 (OMIM 240900)
HYPOKALEMIC PERIODIC PARALYSIS, TYPE 1: CACNA1S (OMIM 170400); SCN4A (OMIM 170400)
HYPOMAGNESEMIA 6, RENAL: CNNM2 (OMIM 613882)
HYPOMAGNESEMIA, SEIZURES, AND IMPAIRED INTELLECTUAL DEVELOPMENT 1: CNNM2 (OMIM 616418)
HYPOMYELINATION WITH BRAINSTEM AND SPINAL CORD INVOLVEMENT AND LEG SPASTICITY: DARS1 (OMIM 615281)
HYPOTHYROIDISM, CENTRAL, WITH TESTICULAR ENLARGEMENT: IGSF1 (OMIM 300888)
